metal-dependent deubiquitinase activity
Danio rerio, Gene Ontology annotations

An metal-dependent isopeptidase activity that cleaves ubiquitin from a target protein to which it is conjugated.

Identifier: GO:0140492
Synonyms: metal-dependent ubiquitin-like hydrolase activity; metal-dependent ubiquitinyl-like hydrolase activity
Parent terms: is a metallopeptidase activity; is a deubiquitinase activity
Aspect: molecular function
Evidence codes: IBA biological aspect of ancestor; IEA electronic annotation; ISS sequence or structural similarity

Genes annotated directly (4):
- mysm1 (Myb-like, SWIRM and MPN domains 1): enables, ISS
- stambpa (STAM binding protein a): enables, IEA
- stambpb (STAM binding protein b): enables, IEA
- stambpl1 (STAM binding protein-like 1): enables, IEA

Genes annotated directly: enables, IBA (6):
- brcc3 (BRCA1/BRCA2-containing complex, subunit 3)
- cops5 (COP9 signalosome subunit 5)
- eif3f (eukaryotic translation initiation factor 3, subunit F)
- eif3ha (eukaryotic translation initiation factor 3, subunit H, a)
- eif3hb (eukaryotic translation initiation factor 3, subunit H, b)
- mpnd (MPN domain containing)
